Gene list: Presynapse
Species: Homo sapiens
Database: Enrichr library Jensen COMPARTMENTS
Set type: proteins located in a subcellular compartment
Resource: http://compartments.jensenlab.org/

Genes (274):
SLC6A3, NRXN3, STX1B, CABP4, CHAT, P2RX3, SYPL1, SLC17A6, RAB11B, CAMK2A, P2RX7, SEPTIN5, PLD2, NMU, RABAC1, APBA1, MFF, SYNGR1, SYT5, GRIK3, CACNA1A, DGKI, GAD1, SYT2, NLGN2,
WDR7, DPYSL2, LIN7C, ABCC8, SYTL4, GRM8, DTNBP1, PRSS12, SYT12, TSPOAP1, SYNJ1, ERC2, PDE2A, GABRA2, PVALB, IL31RA, GPER1, RIMS2, STX19, NPTN, LRRK2, STX6, TBC1D24, STON2, DENND1A,
SYT1, CNTNAP4, FBXO45, DVL1, GRIK2, SNCA, ADORA1, SYPL2, SLC6A17, SLC17A7, SYP, AAK1, RAB8A, SYT6, CTTNBP2, TH, MT3, GRM4, STX1A, SNCAIP, LGI3, CADPS, VDAC2, NUFIP1, HAP1,
GIPC1, SYT8, TPRG1L, NTSR1, BRSK1, CADPS2, SYTL5, PPFIA1, POLG, C1QL1, CBARP, TMEM163, ZNRF2, WNT7A, KCNK9, ZDHHC17, SLC17A5, STX11, SYT15, GRIN1, KCNC2, LRFN3, UNC13B, OTOF, KCTD12,
PPFIA3, SV2B, SYTL3, PPT1, NAPA, CPLX1, APBB1, SLC6A4, UNC13A, DLG4, COPS4, KCNA2, KCTD8, SLC18A3, SLC18A1, VDAC1, HIP1, LIN7B, KCNC3, DDC, PFN2, PIP5K1C, DRD2, CALB1, STXBP1,
NDEL1, SVOP, STX3, SYT10, OXT, NRXN1, STXBP5, SV2C, GRM2, COPS5, RAB3C, PICALM, PPFIA4, RAB7A, CCK, CLN3, DNAJC5, BCL2L1, PTPRN2, SYT17, TOR1A, RAB5A, SNAP25, SYT9, RPH3A,
KCNH1, CDK16, GRM3, NTRK2, SYN1, STX4, SYN3, PI4K2A, KCTD16, FZD3, SYNGR2, DOC2A, CALB2, BAIAP3, PRKN, DNM1L, UNC13C, GRM6, P2RX4, TMEM230, ILK, GAD2, RIMS3, RAB3A, HCRT,
SYT7, VTI1B, SYTL1, DISC1, GRIK4, LIN7A, SLC40A1, FMR1, PARK7, ATP6V0D1, STX2, AP3D1, DOC2B, DMXL2, SNAP29, SLC5A7, SEMA4C, RIMS4, SYNGR3, CAD, GRM7, GRIK5, NANOGNB, PPFIA2, ADCYAP1,
SCAMP5, GHRH, SV2A, BSN, PICK1, SYT4, CPLX2, CPLX3, PSEN1, TRIM9, PDZD11, ADGRL1, KCNA1, KCNJ10, PCLO, SNPH, CACNA1B, OPHN1, DNM1, CLCN3, RAB3B, TRAPPC4, RIMS1, SYNGR4, NECTIN1,
SYNPR, APP, NAAA, SLC17A8, SLC6A9, SYT11, SLC18A2, GABBR1, GRIN2A, NF1, SNAP47, CDK5, SLC30A3, VAMP2, NLGN1, LAMP1, SNAP23, HRH3, BLOC1S6, SLC22A2, SLC32A1, APBA2, SYT13, PCDH8, SYT3,
ICA1, WNT3A, FOSL1, MME, SCRIB, MTMR2, LRRC4B, CALCA, GRIA1, SEPTIN6, AP1S1, VTI1A, SYNDIG1, AP2M1, HSPA8, CASK, SNAPIN, ZNRF1, ERC1, NRXN2, AMPH, EEA1, SLC2A8, VAMP1
